Pathway: Antigen processing-Cross presentation
Species: Rattus norvegicus
Database: Reactome, Enrichment Map gene sets
Identifier: 10185887
Note: members projected from human orthologs

Genes (82):
AABR07044308.1 Adrm1 B2m Calr Cd207 Cd36 Cyba Cybb ENSRNOG00000064836 Fcgr1a H2-m10.6l Itgav Itgb5 Lnpep Mrc1 Mrc2 Ncf1 Ncf2 Ncf4 Pdia3 Psma1 Psma2 Psma3 Psma4 Psma5
Psma6 Psma7 Psmb1 Psmb10 Psmb2 Psmb3 Psmb4 Psmb5 Psmb6 Psmb6l1 Psmb7 Psmb8 Psmb9 Psmc1 Psmc2 Psmc3 Psmc4 Psmc5 Psmc6 Psmd1 Psmd11 Psmd12 Psmd13 Psmd14 Psmd2
Psmd3 Psmd6 Psmd7 Psmd8 Psme1 Psme2 RT1-A-ps RT1-CE1 RT1-CE10 RT1-CE14 RT1-CE16 RT1-CE2 Rt1-ec3 RT1-M1-2 RT1-M1-4 RT1-M1-5 RT1-M10-ps1 RT1-M10-ps5 RT1-M2 RT1-M3-1 RT1-M5 RT1-N3 RT1-O1l1 RT1-S3 Sec22b
Snap23 Stx4 Tap1 Tap2 Tapbp Vamp3 Vamp8
